hand bone
Mus musculus, Alliance of Genome Resources curated wild-type expression

Identifier: EMAPA:35391
Parent terms: is a forelimb bone; part of hand; part of hand skeleton
Child terms with annotated genes: carpal bone (13); forelimb phalanx (76)
Aspect: anatomical structure

Genes expressed here (8):
- Hoxd13 (homeobox D13): (TS27, RNA in situ) PMID:11850178
- Hoxd11 (homeobox D11): (TS27, RNA in situ) PMID:11850178
- Dlx3 (distal-less homeobox 3): (TS27, knock-in reporter) PMID:24948010
- Hoxa13 (homeobox A13): (TS27, RNA in situ) PMID:11850178
- Hoxd12 (homeobox D12): (TS27, RNA in situ) PMID:11850178
- Ihh (Indian hedgehog): (TS27, RNA in situ) PMID:11850178
- Gdf5 (growth differentiation factor 5): (TS28, RNA in situ) PMID:11850178
- Col2a1 (collagen, type II, alpha 1): (TS27, RNA in situ) PMID:11850178

Further genes annotated to more specific terms (81):
- Crispld1 (cysteine-rich secretory protein LCCL domain containing 1)
- Myb (Myb proto-oncogene, transcription factor)
- Foxp2 (forkhead box P2)
- Marchf2 (membrane associated ring-CH-type finger 2)
- Serpine2 (serine (or cysteine) peptidase inhibitor, clade E, member 2)
- Stc1 (stanniocalcin 1)
- Synpo (synaptopodin)
- Stard3nl (STARD3 N-terminal like)
- Ndrg2 (N-myc downstream regulated gene 2)
- Itpr3 (inositol 1,4,5-triphosphate receptor 3)
- Foxf2 (forkhead box F2)
- Ism1 (isthmin 1, angiogenesis inhibitor)
- Chrdl1 (chordin-like 1)
- Caly (calcyon neuron-specific vesicular protein)
- Ecm1 (extracellular matrix protein 1)
- Corin (corin, serine peptidase)
- Col9a1 (collagen, type IX, alpha 1)
- Tut7 (terminal uridylyl transferase 7)
- Mir455 (microRNA 455)
- Acot6 (acyl-CoA thioesterase 6)
- Runx2 (runt related transcription factor 2)
- Haus4 (HAUS augmin-like complex, subunit 4)
- Ptch1 (patched 1)
- Tcam1 (testicular cell adhesion molecule 1)
- Zfp469 (zinc finger protein 469)
- Col27a1 (collagen, type XXVII, alpha 1)
- Bcl9l (B cell CLL/lymphoma 9-like)
- Tgif2 (TGFB-induced factor homeobox 2)
- Slc38a6 (solute carrier family 38, member 6)
- Enpp2 (ectonucleotide pyrophosphatase/phosphodiesterase 2)
- Wscd2 (WSC domain containing 2)
- Pcna (proliferating cell nuclear antigen)
- Col10a1 (collagen, type X, alpha 1)
- Trmt10c (tRNA methyltransferase 10C, mitochondrial RNase P subunit)
- Hoxc13 (homeobox C13)
- Foxq1 (forkhead box Q1)
- Tgfbi (transforming growth factor, beta induced)
- Cspg4 (chondroitin sulfate proteoglycan 4)
- Pth1r (parathyroid hormone 1 receptor)
- Cthrc1 (collagen triple helix repeat containing 1)
- Peli2 (pellino 2)
- Sox9 (SRY (sex determining region Y)-box 9)
- Gli3 (GLI-Kruppel family member GLI3)
- Golga2 (golgin A2)
- Adamts10 (ADAM metallopeptidase with thrombospondin type 1 motif 10)
- Pou3f3 (POU domain, class 3, transcription factor 3)
- Serinc5 (serine incorporator 5)
- Foxc2 (forkhead box C2)
- Lars1 (leucyl-tRNA synthetase 1)
- Gli1 (GLI-Kruppel family member GLI1)
- Bmp6 (bone morphogenetic protein 6)
- Trps1 (transcriptional repressor GATA binding 1)
- Erg (ETS transcription factor)
- Tox (thymocyte selection-associated high mobility group box)
- Dip2a (disco interacting protein 2 homolog A)
- Frzb (frizzled-related protein)
- Fibin (fin bud initiation factor homolog (zebrafish))
- Fgfrl1 (fibroblast growth factor receptor-like 1)
- Jdp2 (Jun dimerization protein 2)
- Rspry1 (ring finger and SPRY domain containing 1)
- Sox5 (SRY (sex determining region Y)-box 5)
- Cytl1 (cytokine-like 1)
- Esr1 (estrogen receptor 1 (alpha))
- Spmip6 (sperm microtubule inner protein 6)
- Slc38a2 (solute carrier family 38, member 2)
- Prickle1 (prickle planar cell polarity protein 1)
- Sox6 (SRY (sex determining region Y)-box 6)
- Hoxc12 (homeobox C12)
- Tmem50b (transmembrane protein 50B)
- Emp3 (epithelial membrane protein 3)
- Hoxa11 (homeobox A11)
- Epha2 (Eph receptor A2)
- E330013P04Rik (RIKEN cDNA E330013P04 gene)
- Wwp2 (WW domain containing E3 ubiquitin protein ligase 2)
- Slc27a1 (solute carrier family 27 (fatty acid transporter), member 1)
- Camkv (CaM kinase-like vesicle-associated)
- Podn (podocan)
- Tmc5 (transmembrane channel-like gene family 5)
- Ccn2 (cellular communication network factor 2)
- Btbd3 (BTB domain containing 3)
- H2-T22 (histocompatibility 2, T region locus 22)
